Set: KLHL17
Species: Homo sapiens
Database: Harmonizome dataset Pathway Commons Protein-Protein Interactions
Description: kelch-like family member 17. The protein encoded by this gene is expressed in neurons of most regions of the brain. It contains an N-terminal BTB domain, which mediates dimerization of the protein, and a C-terminal Kelch domain, which mediates binding to F-actin. This protein may play a key role in the regulation of actin-based neuronal function. [provided by RefSeq, Aug 2010] (NCBI Entrez Gene Database, 339451)
Link: http://www.ncbi.nlm.nih.gov/gene/339451
Set type: interacting protein
Association: protein-protein associations from low-throughput or high-throughput protein-protein interaction data
Measurement: association by data aggregation

Genes (2):
- ACTC1 (actin alpha cardiac muscle 1)
- CUL3 (cullin 3)
